dolichol phosphate mannose biosynthetic process
Xenopus laevis, Gene Ontology annotations

The chemical reactions and pathways resulting in the formation of dolichol phosphate mannose.

Identifier: GO:0180047
Synonyms: Dol-P-Man biosynthesis; dolichol phosphate mannose biosynthesis; dolichol-P-mannose biosynthesis
Parent terms: is a phospholipid biosynthetic process; is a glycolipid biosynthetic process; is a terpenoid biosynthetic process
Aspect: biological process
Evidence codes: IEA electronic annotation

Genes annotated directly (2):
- dpm2.L (dolichyl-phosphate mannosyltransferase polypeptide 2, regulatory subunit L homeolog): acts upstream of or within, IEA
- dpm2.S (dolichyl-phosphate mannosyltransferase polypeptide 2, regulatory subunit S homeolog): acts upstream of or within, IEA
